Organism: Rattus norvegicus
Source: Gene Ontology annotations
Aspect: biological process
Evidence codes: IDA direct assay; ISO sequence orthology

Genes annotated directly (3):
- Dbn1 (drebrin 1): acts upstream of or within, ISO
- Gja1 (gap junction protein, alpha 1): acts upstream of or within, ISO
- Gja5 (gap junction protein, alpha 5): involved in, IDA PMID:1328644

GO term: cell communication by chemical coupling
The process that mediates signaling interactions between one cell and another cell by the transfer of small, water-soluble molecules or metabolites between their adjacent cytoplasms via intercellular protein channels.
Identifier: GO:0010643
Parent terms: is a cell communication
